Compound: clomipramine
Species: Homo sapiens
Database: DrugCentral

Targets (27):
- HTR2A (5-hydroxytryptamine receptor 2A): pKi 7.45; gpcr
- ADRA1A (adrenoceptor alpha 1A): pKi 8.495; gpcr
- DRD1 (dopamine receptor D1): pKi 6.66; gpcr
- CYP2D6 (cytochrome P450 family 2 subfamily D member 6 (gene/pseudogene)): pKi 5.658; enzyme
- SLC6A3 (solute carrier family 6 member 3): pIC50 5.56; transporter
- CHRM2 (cholinergic receptor muscarinic 2): pKi 7.066; gpcr
- HTR2B (5-hydroxytryptamine receptor 2B): pKi 6.818; gpcr
- DRD3 (dopamine receptor D3): pKi 7.412; gpcr
- SLC22A1 (solute carrier family 22 member 1): pIC50 4.71; transporter
- HRH2 (histamine receptor H2): pKi 5.696; gpcr
- CHRM4 (cholinergic receptor muscarinic 4): pKi 7.886; gpcr
- CHRM1 (cholinergic receptor muscarinic 1): pKi 7.658; gpcr
- CHRM5 (cholinergic receptor muscarinic 5): pKi 7.42; gpcr
- ADRA2B (adrenoceptor alpha 2B): pKi 7.337; gpcr
- CHRM3 (cholinergic receptor muscarinic 3): pKi 7.444; gpcr
- SLC6A4 (solute carrier family 6 member 4): inhibitor; mechanism of action; pKi 9.703; transporter
- ADRA2C (adrenoceptor alpha 2C): pKi 6.688; gpcr
- ADRA1D (adrenoceptor alpha 1D): pKi 7.398; gpcr
- ADRA2A (adrenoceptor alpha 2A): pKi 6.28; gpcr
- HTR2C (5-hydroxytryptamine receptor 2C): pKi 7.19; gpcr
- SIGMAR1 (sigma receptor chaperone 1): pKi 6.243; membrane receptor
- AOX1 (aldehyde oxidase 1): pIC50 6.319; enzyme
- GSTP1 (glutathione S-transferase pi 1): enzyme
- HTR6 (5-hydroxytryptamine receptor 6): pKi 6.95; gpcr
- SLC6A2 (solute carrier family 6 member 2): inhibitor; mechanism of action; pKd 7.42; transporter
- DRD2 (dopamine receptor D2): pKi 6.95; gpcr
- HRH1 (histamine receptor H1): pKi 8.007; gpcr
